skin papilloma
Homo sapiens, Alliance of Genome Resources disease annotations

A skin benign neoplasm that is composed of epithelial cells and a fibrous stalk.

Identifier: DOID:3178
Synonyms: cutaneous papilloma; papilloma of skin; verruca; verrucas; wart; warts
Parent terms: is a Human papillomavirus infectious disease; is a papilloma; is a Benign Skin Neoplasms, Epithelial; is a Viral Skin Diseases
Child terms with annotated genes: WHIM syndrome 1 (1); anogenital venereal wart (26); epidermodysplasia verruciformis (5)
Evidence codes: IEP expression pattern

Associated genes (2):
- CCL20 (C-C motif chemokine ligand 20): marker, IEP PMID:21715145
- TLR2 (toll like receptor 2): marker, IEP PMID:24617037

Further genes annotated to more specific terms (30):
CIB1, CTLA4, CXCR4, FOXP3, IFNA6, IL10, IL12B, IL2, IL21, IL4, IL6, IL7, KLRK1, MYD88, NCR1, PDCD1, PTPN11, PTPN6, RHOH, SERPINF1, TGFB1, TLR3, TLR4, TLR7, TLR8,
TLR9, TMC6, TMC8, TNF, TNFRSF18
